Umbilical cord hematoma
Homo sapiens, Human Phenotype Ontology gene annotations

Bleeding from the vessels of the cord with extravasation of blood into the Wharton jelly surrounding the umbilical cord vessels.

Identifier: HP:0030657
Synonyms: Umbilical cord haematoma
Parent terms: is a Abnormality of the umbilical cord

Genes with this phenotype in their diseases (3):
- F13B (coagulation factor XIII B chain): Congenital factor XIII deficiency (ORPHA:331, very frequent)
- F13A1 (coagulation factor XIII A chain): Congenital factor XIII deficiency (ORPHA:331, very frequent)
- SERPINE1 (serpin family E member 1): Congenital plasminogen activator inhibitor type 1 deficiency (ORPHA:465, occasional)
